# peripheral axonal neuropathy

Organism: Homo sapiens
Source: Harmonizome dataset HPO Gene-Disease Associations
Set type: phenotype
Association: gene-phenotype associations by mapping disease genes to disease phenotypes
Measurement: association by data aggregation

Genes (40):
AAAS, AARS1, ABCA1, AIFM1, ATL1, ATL3, BRAF, CCT5, COASY, DARS2, DDHD1, DYNC1H1, ELOVL5, FGF14, GAN, GJC2, HINT1, HSPB1, HSPB8, KCNJ10, KIF1A, KRAS, MTRFR, NAGA, POLG,
PRICKLE1, RETREG1, SERPING1, SETX, SH3TC2, SLC12A6, SLC25A19, SPTLC1, TDP1, TRIM2, TRPV4, TTR, TUBB3, TWNK, ZFYVE26

Link: http://compbio.charite.de/hpoweb/showterm?id=HP:0003477
